GO term: regulation of meiotic cell cycle
Species: Xenopus tropicalis
Database: Gene Ontology annotations
Description: Any process that modulates the rate or extent of progression through the meiotic cell cycle.
Identifier: GO:0051445
Synonyms: meiotic cell cycle modulation; meiotic cell cycle regulation; modulation of meiotic cell cycle progression; regulation of meiotic cell cycle progression; regulation of progression through meiotic cell cycle
Parent terms: is a regulation of cell cycle; is a regulation of reproductive process
Regulates: regulates meiotic cell cycle
Child terms with annotated genes: regulation of meiotic nuclear division (6); positive regulation of meiotic cell cycle (5); negative regulation of meiotic cell cycle (7)
Aspect: biological process
Evidence codes: IBA biological aspect of ancestor

Genes annotated directly (1):
- spata22 (spermatogenesis associated 22): involved in, IBA

Further genes annotated to more specific terms (13):
- cdc25a (cell division cycle 25A)
- cdc25b (cell division cycle 25B)
- cdc25c (cell division cycle 25C)
- fbxo43 (F-box protein 43)
- fbxo5 (F-box protein 5)
- hormad1 (HORMA domain containing 1)
- pkmyt1 (protein kinase, membrane associated tyrosine/threonine 1)
- stk35l (serine/threonine kinase 35 like)
- stra8 (stimulated by retinoic acid 8)
- trip13 (thyroid hormone receptor interactor 13)
- ttk (TTK protein kinase)
- wee2 (WEE2 oocyte meiosis inhibiting kinase)
- XB5832479 (provisional ortholog of cell division cycle 25C)
